Organism: Mus musculus
Source: TFLink, small- and large-scale evidence

Targets (1):
- Myl2 (myosin, light polypeptide 2, regulatory, cardiac, slow)

Transcription factor: Myef2 (myelin basic protein expression factor 2, repressor)
